transport along microtubule
Mus musculus, Gene Ontology annotations

The movement of organelles or other particles from one location in the cell to another along microtubules, driven by motor activity.

Identifier: GO:0010970
Synonyms: establishment of localization by movement along microtubule; movement along microtubule
Parent terms: is a microtubule-based movement; is a cytoskeleton-dependent intracellular transport; is a microtubule-based transport
Child terms with annotated genes: axo-dendritic transport (98); intraciliary transport (55); organelle transport along microtubule (92); protein transport along microtubule (19)
Aspect: biological process
Evidence codes: IBA biological aspect of ancestor; IEA electronic annotation; ISO sequence orthology

Genes annotated directly (4):
- Dync1i1 (dynein cytoplasmic 1 intermediate chain 1): involved in, IBA
- Dync1i2 (dynein cytoplasmic 1 intermediate chain 2): involved in, IBA
- Kif1b (kinesin family member 1B): involved in, ISO
- Kifbp (kinesin family binding protein): involved in, IEA; ISO

Genes annotated directly: involved in, IEA (5):
- Kif3a (kinesin family member 3A)
- Kif5a (kinesin family member 5A)
- Kif5b (kinesin family member 5B)
- Kif5c (kinesin family member 5C)
- Kifap3 (kinesin-associated protein 3)

Further genes annotated to more specific terms (187):
Actr10, Actr1a, Actr1b, Agbl4, Agtpbp1, Ank3, Ap3b1, Ap3b2, Ap3d1, Ap3m1, Ap3m2, Ap3s1, Ap3s2, App, Arhgap21, Arl3, Arl8a, Arl8b, Armc10, Armcx1, Armcx2, Armcx3, Armcx6, Arrb1, Atg16l1,
Atg5, Bbs1, Bbs12, Bicd1, Bicd2, Bicdl1, Bicdl2, Bloc1s1, Bloc1s2, Bloc1s3, Bloc1s4, Bloc1s5, Bloc1s6, Borcs5, Borcs6, Borcs7, Borcs8, Bsn, Caly, Camsap3, Cdc42, Cep131, Cilk1, Clip3, Cln3,
Copg1, Cttn, Daw1, Dctn2, Dlg2, Dst, Dtnbp1, Dync1h1, Dync2h1, Dync2i1, Dync2i2, Dync2li1, Dynll1, Dynlt2b, Flot2, Fuz, Fyco1, Grk2, Hap1, Hdac6, Hif1a, Hnrnpu, Hps1, Hsbp1, Hspa8,
Hspb1, Htt, Ift122, Ift140, Ift172, Ift20, Ift22, Ift25, Ift27, Ift38, Ift43, Ift46, Ift52, Ift54, Ift56, Ift57, Ift70a1, Ift70a2, Ift70b, Ift74, Ift80, Ift81, Ift88, Intu, Kif13a,
Kif13b, Kif16b, Kif17, Kif1a, Kif1c, Kif21a, Kif21b, Kif28, Kif2a, Kif3b, Kifc1, Kifc2, Klc1, Klc2, Klc3, Klc4, Kxd1, Lca5, Lca5l, Madd, Mak, Map1a, Map1b, Map2k1, Map6,
Mapk8ip3, Mapt, Mecp2, Mgarp, Mreg, Myo5a, Nde1, Ndel1, Nefh, Nefl, Nefm, Neto1, Nme7, Pafah1b1, Pcm1, Pex14, Prkcz, Pura, Rab17, Rab1a, Rab21, Rab27b, Rabgef1, Rasgrp1, Rhot1,
Rhot2, Rpgr, Septin9, Sfpq, Snapin, Sod1, Spag17, Spast, Spg11, Spg7, Ssna1, Ssx2ip, Stau1, Stau2, Sun1, Sun2, Sybu, Syne2, Terf2, Tmem108, Tmem201, Tmem230, Trak1, Trak2, Trim46,
Ttc21a, Ttc21b, Tub, Tuba1a, Tulp3, Ubb, Uchl1, Vamp7, Wasf1, Wdpcp, Wdr19, Wdr35
